Organism: Homo sapiens
Source: Enrichr library Elsevier Pathway Collection
Set type: genes taking part in a curated pathway
Resource: http://www.transgene.ru/disease-pathways/

Genes (79):
AKT1, APAF1, BAX, BID, CAMK4, CASP10, CASP2, CASP3, CASP8, CASP9, CD247, CD28, CD3D, CD3E, CD3G, CD4, CD40, CD40LG, CD80, CD86, CREB1, CREM, CTLA4, CYCS, DAPK1,
DAXX, DNMT1, ELF1, FADD, FAS, FCER1G, FOS, FYN, GRB2, ICOS, IFNG, IL2, ITPR1, JUN, LAT, LCK, LY9, MAP2K1, MAP2K2, MAP2K7, MAP3K14, MAP3K5, MAP3K8, MAPK1, MAPK3,
MTOR, NFATC1, NFATC2, NFKBIA, PDPK1, PIK3CG, PLCG1, PRKCD, PTPN6, PTPRC, RAB4A, RAF1, RASGRP1, RIPK1, SIVA1, SLAMF6, SOS1, SYK, TNF, TNFRSF10A, TNFRSF10B, TNFRSF1A, TNFRSF25, TRA, TRADD,
TRAF2, TRB, VAV1, ZAP70

Gene set: Th0-Cell Aberrant Activation in Systemic Lupus Erythematosus
